Organism: Homo sapiens
Source: ChEA3, ENCODE ChIP-seq library
Content: genes bound by the factor in one ENCODE ChIP-seq experiment

Putative targets (1812):
NFX1, CCAR2, SEPTIN2, PRKAB2, MED18, TMEM167B, RAD23B, ANAPC13, TAGLN2, DVL2, MRPS18C, PSMB7, NKIRAS1, GMCL1, NOL10, TRMT61B, EXOC8, ABT1, KIAA0586, MLX, SHF, HMG20A, TRIB1, PPP1R37, ACTR1B,
PLS1, THSD1P1, ZNF384, JPT1, SIPA1L3, HARS2, IFT56, TUBA1C, RTN4, MRPL21, USP30, ZNF425, SEPTIN7, TM9SF1, COMMD9, CALM1, MED22, CLUH, COX11, NKAPP1, ALG10, SCYL3, SUGP2, LACTB2, BORCS8,
FAHD1, RTTN, MC1R, GLOD4, BUD31, EDN1, AFMID, XKR9, HRH1, ATP6V1C1, ZBTB11, RPL5, MDH2, MRPL40, TPRKB, ZNF3, METTL1, FAM133B, OGA, USP32, LNPEP, DLG4, RARS1, RPL6, BMS1,
RUVBL1, WDR87, ZNF800, SNAP47, HARS1, MIRLET7I, HIGD2A, B3GALNT2, CCT6B, HNRNPLL, SDHA, PDCD6IP, DNAJA3, ZNF584, TYW5, ZNHIT2, SCAF11, CYCS, LRP6, TUBG2, AURKAIP1, ZNF837, IRF2BPL, FUZ, PSENEN,
ZNF668, SLC7A5, SPG21, PTEN, MTBP, SF3B4, RNASEH1, MIR4470, KBTBD4, CALM2, RPS14, SMC3, CCND1, DNAAF11, TOR2A, TRIM25, ZSWIM7, HNRNPA0, POU2F1, THAP7, NFU1, CALM3, MYO1E, GARIN5A, IPO4,
MRPS2, PDE8A, LAMP1, NME1-NME2, ARL6IP4, SYNRG, HSPE1-MOB4, AMZ2P1, JMJD4, CD68, ITGB1BP1, LARS1, PCNP, CAPS2, RPL36, MIEN1, SLF1, ZNF79, DGAT1, TAF12, ATAD2, OGT, SEC13, TRIM28, MIR150,
NAPA, MIR3124, RBM14-RBM4, DPM1, RBM28, ERLIN2, VRK2, BTG1, LEO1, INTS12, RAB4A, ATF6, PAN2, ZSCAN30, TPI1P2, NOL9, SNRPF, OXNAD1, ZNF607, ATP6V1G1, RPPH1, BBS10, KLLN, CIAO2B, SLC39A3,
ZNF646, COX6A1, PSMD9, AP1G1, PDE4A, DYRK1B, TMBIM6, ZCCHC4, MRM3, RBM12, ZNF839, RPS5, GOSR2, MRPL45, EMG1, IREB2, MRPS23, TCEA1, DLGAP1-AS1, POC1B, CDKL3, USP21, MIR4674, MPDU1, NUFIP2,
TMEM79, GAPDH, EEF1AKMT2, KLHL12, ARL16, SMG7-AS1, NUP88, COPS7B, GSTA4, TRIAP1, CDC42EP3, MINDY2, RBM14, WDR83OS, AIP, GFM1, DDX5, LASP1, COX7A2L, SNRPB2, MRS2, GYS1, SMG8, GARS1, GEMIN7,
SLC4A1AP, POC1B-GALNT4, TRAPPC3, EIF5, DPY30, CIAO3, COX5A, TRDMT1, FCF1, HASPIN, MIR3175, SLC25A39, TIAL1, RPL35A, PGBD2, SRSF2, COMMD4, SUCLG1, CCNI, ZNF227, OVCA2, MRPL45P2, KRT8, FUS, SSNA1,
RPAIN, ITFG2, MRPL27, NUCKS1, IMMT, INTS7, INTS1, NUP85, KNTC1, VPS13B, NR1H2, YWHAQ, CKS2, HSPA6, EPM2AIP1, IKBKG, STAM, SNORA57, ERLIN1, DKK1, BRCA1, HADHA, SERPINE1, RSL1D1, HSPBP1,
WBP4, SUPT16H, KNL1, TSFM, VPS25, UNC50, PUS10, CDC73, GTF3C3, PGAM5, RFX1, SIRT2, ADPRS, INTS2, PSMD1, ATPSCKMT, LUC7L3, TIMM22, RPL8, TNFRSF10B, STARD10, ZNF526, RPL23, CHMP6, CLASP1,
WDR55, CDC25B, TM2D3, DPAGT1, DNAJC2, SCARNA2, TBC1D19, KDM3A, AKR1B1, EID2B, DNAJB12, WDR70, TOMM22, BRK1, COX7A2, RPL26L1, DPY19L3, PIGC, PMF1-BGLAP, EIF4G2, RPS15A, HNRNPAB, SHARPIN, TOB2, STT3A,
MRPL58, FOSL2, APEX1, PEMT, IER3, CIPC, SNRPD3, PFN1, LENG8, MDP1, IER5, DDX46, UTP18, SNRNP35, SNHG9, EXD3, SPG7, NLE1, IQCC, RPL13, LRRC59, ANAPC16, RNU6ATAC, SCAF1, MTIF2,
ZNF576, GPAA1, KAT5, SNRPA, STYXL1, SPPL2B, SLC3A2, ZC3H15, GTF3C5, VTRNA1-1, MRPS33, COMMD2, ATG16L1, TFB2M, WASH2P, IMPDH2, MAPK8IP3, CAVIN1, EIF2B1, THUMPD1, USP15, TUBA1A, P4HB, PLD3, LMNA,
SRP9, PSMC3, ATR, CENPU, SMARCA4, GSTCD, ZNF565, PEPD, RPL31, AQR, RBM42, PVR, H2AX, BRMS1, RETREG2, DNMT1, TAF5, EXOSC6, NUP62, ETFDH, BOLA3, UBOX5, H2BC5, AMOTL2, ANKRD1,
NCSTN, MIS18A, MDM4, GALK2, YIPF2, WDR81, FBXL9P, COMMD1, THBD, NUDT6, H1-4, INO80E, SLC60A2, HMMR, SNORD12C, TMED2, CNOT10, GTPBP10, PELP1, RWDD1, CYRIB, MOK, MRPS11, SNHG1, RAB30,
FAM161A, PARP2, RMND1, PSMC2, DMAC2, FASTKD2, POLR1G, IGHMBP2, CIDECP1, CLCF1, PLK2, TEAD1, TUBD1, CCT5, DDX41, CHMP2A, BRF2, PIGF, ZNF143, GPS2, TAX1BP3, CANT1, PLEKHA8P1, ING4, CDK4,
MOCS3, SREK1IP1, SRSF10, FASTKD4, PGBD4, NT5C, PCM1, KDM3B, TIMM13, CACYBP, ALG1, CD2BP2, LRCH4, BDP1, C8G, GATC, LTA4H, JPX, KMT5B, SLC25A51, ACTR3, WDR36, DRG2, JRK, GNPAT,
ALG13, TMEM18, GPRASP3, GPATCH1, GTF3A, SEC61B, ERCC6L2-AS1, ALDH16A1, DNAJC11, SAFB2, CBLL1, COP1, PPP2R3B, DDX18, EMP3, CTU1, PAIP2, TOR1AIP1, BRD3OS, MRPL12, LIPT2, MRPL49, MYL6B, CAMK2D, IGF2BP3,
SGTA, EXOSC5, ISG20, MILIP, ISY1-RAB43, LARP4, CEP89, ARHGAP1, SAE1, YJU2, H2AC12, WDFY1, ILF3, NIF3L1, MEGF8, SRSF7, CPPED1, PSMA4, MRPS12, ACTN4, MLF2, RNASEH1-DT, RBM19, RND3, TSLIG3A,
SAV1, GTF2H3, NOL7, SUMF2, THAP10, MAN1B1, ZC3H10, MED29, CCT7, SEC11A, BANF1, GPN1, MRPL35, SNORD26, TBCD, CCDC88A, ZFYVE26, RSL24D1, TTC32, TEX10, NSA2, MRPS34, FAU, KRTCAP2, PTRH2,
XRCC5, PNN, PPP6C, KDM5A, TACO1, LONP2, LAMTOR2, ENDOV, COX8A, PPP2CA, NUP214, SFSWAP, RANBP2, EEF2K, SLC35B1, FAM149B1, NUMA1, BAX, TARS1, BTAF1, TERC, PPP1CB, PAK1IP1, TMEM179B, EIF2S3,
DUS2, SECISBP2, OPA1, PHRF1, ABCA17P, RAB5A, GFM2, COQ10A, NAT10, H4C3, TMEM106B, NOB1, FAF2, SLC33A1, BCKDHA, EDC4, UBE2V2, SLC50A1, EME1, NACA, RNU11, RPH3AL, MDC1, WDR73, ZNF205,
SHPK, NDUFA5, PPIG, ZMPSTE24, COXFA4, EIF2D, BNIP1, TEFM, SACM1L, HYCC2, GSS, PARK7, TMEM208, GADD45B, SMG7, SNHG11, ID2, ANKRD30BL, PHB2, KRT80, MRPL1, PAK4, CYTH2, CNST, TTI2,
SLC25A44, NUP188, AP2B1, RABIF, SURF6, TNPO3, ECH1, HSPE1, PPP4R3B, RPS26, ASXL2, WDR11, EIF4E2, AFG2A, MIR4651, NOTCH2NLA, ALDH3A1, FBXO22, SEC23B, CNEP1R1, LRPPRC, EIF2B4, TSG101, RAD1, MITD1,
MEPCE, CCNT1, DDX1, SNRPG, SYMPK, MTG2, CCDC90B, GTF2H1, POFUT3, ITGB1, ANAPC2, ECD, EEF2, KDM4C, RPL7A, ZNRD2, AP4E1, CCDC59, SNF8, HAX1, RBAK, ABCB10, GPATCH4, GCC2, RBL1,
ZNF787, RMI1, RPL24, PFKM, H4C8, HELQ, MRM1, TCF12, DHX8, TSEN2, CCDC127, PSME3, DIDO1, ZBTB6, METTL21A, DTL, ACAD10, SPHK2, FSD1L, ULK4, NOP58, APOM, POLR1F, H4C2, CPSF2,
TIMM9, EFTUD2, ZNF34, PYCR1, ACBD6, FBXL18, MRPL15, HNRNPA1P10, ZNF747, CLTC, GOLGA3, FNTB, EID2, G3BP1, ZC3H3, TMSB10, SSBP1, ATPAF2, SLC7A6OS, CISD1, POLR3E, ZER1, ZNF581, TOMM5, PMS1,
CSNK1A1, ZFPL1, MIR4754, TSPAN4, XRN2, DHX29, SRSF1, TTC8, HSP90AB1, PNPT1, MRPL53, SMAD3, NOP2, VPS28, PPWD1, ENTPD6, NOP53, KCTD5, CTDSP1, CD55, RPS9, STX16, SLX4, TPD52L2, ZC3H6,
NUP42, ZCCHC3, BRAP, ELF3, PPRC1, SIAH2, ZNF394, STX18, THADA, ZNF507, RFXANK, MTERF1, DNAJC16, POLR3D, RMRP, DDX19A, F2RL1, DUSP6, NDUFB3, MLEC, EARS2, ARPC1A, NEK2, RSAD1, MED20,
MDH1, JUN, WDR5B, DMAP1, SCNM1, CHD2, PIKFYVE, TMEM43, DPF2, COG7, MIR4521, NDUFC2-KCTD14, HAUS6, GNA13, NAA38, FAM24B, GET3, VTRNA1-2, SLC35A3, SECISBP2L, CCDC12, ATF7IP, ATP6V0D1, MRC2, BYSL,
MZF1, ZNF408, ZNF165, ALCAM, DPH7, HPS5, SPNS1, EIF3E, TTC31, TBL1X, DOLK, GINS1, COQ4, AREL1, SERTAD3, DNAJC7, MED23, JMJD8, IER5L, RPL37, MIR3652, NDUFAF1, JADE1, MRPL30, RPL4,
PPM1G, S100PBP, USP36, VMP1, SPRED2, DIAPH1, TTC4, RPS7, TATDN3, MTREX, NAGK, MBTD1, UBAP2L, CLPTM1, NBN, IRGQ, FANCD2, SPAG7, RPL10, NUP107, NCAPD3, FITM2, CTSA, REXO4, NUDT5,
NOL8, RAF1, AXDND1, MIS18BP1, MRPL46, DNAJC25-GNG10, UBE2D2, DZANK1, VAMP4, TTC23L, FADD, SUPT5H, PDRG1, CDK5RAP2, ENO3, RPUSD4, RAD9A, RBM17, POLR3A, CEP63, ZZEF1, LONP1, COPA, RCOR3, RRAGA,
VAMP1, ARL6IP1, ZBTB45, POR, POLD3, AURKA, PHAX, LRRC46, SF3A3, CFAP65, LRSAM1, RBBP5, FBXW5, RNF216P1, WASHC2C, NDRG1, CCDC107, TIGD1, THNSL1, ARMC7, SUPT7L, TADA3, PALB2, MYH7B, RAD21,
NOXA1, AGAP2-AS1, SLC45A4, PRCC, SLC35E3, RBM39, SP2, TOMM6, KLHL20, GABPB2, NKIRAS2, ILK, MRPS31, CES2, EIF2S1, PDAP1, ARL1, SLC44A1, MIR4638, FANCI, RNF167, DNAJC9, GOSR1, CTNNB1, SNHG7,
ZNF146, LINC00473, SERTAD1, TRUB2, UBB, FOXJ1, UBE3B, CCDC142, XTBD1, NBPF1, GLA, GTF2A2, MCOLN1, HMGXB3, KRR1, ODAD1, SYNGR4, RNU4ATAC, SNX5, HDLBP, TVP23B, PEX13, PPFIA3, RPS27, PPIB,
STRADA, FEM1B, S100A13, COG8, TGFB1, TIMM10, RPL38, SNRNP70, MAGOHB, RUVBL2, HSPA8, EPS8, USPL1, UCHL5, WDPCP, ERP29, RNASEK, PTP4A1, UGGT1, EIF4A2, AP3B1, MRPL42, RNF7, RECQL5, PSTK,
RPL26, PNKP, RAB10, RRP8, GOLGA1, SAR1B, BBIP1, PTPN4, MARCHF8, COG2, RPS16, SPDL1, ERC1, ALG10B, CHCHD4, SNORD95, TGFBR2, RIF1, MIR3143, CAPNS1, ARL8B, U2SURP, UROS, FIBP, PIGW,
POLR2J4, OSGIN1, MIR3655, RNF32, RPL12, SEC24C, APRT, ATP6V1D, PWP1, EIF4B, TAF15, MTF2, UBN2, TAF2, SIRT4, SMU1, DAGLB, FARSB, SPG11, PSMC3IP, ERI2, CLCN7, RPL29, PPP2CB, CTNS,
SUPV3L1, COX10, MNAT1, ZNF446, KHDRBS1, EIF3G, KANSL3, CENPBD1P, GRWD1, MTMR9, FBXO31, EEF1B2, EIF3F, CWF19L1, PFAS, PRMT3, ZNF282, UBE2O, SAT1, RAD51AP1, FOSB, PPP2R1A, PPP4R3A, RNF139, DOHH,
ILF2, LINC00313, SLC35A4, ASF1A, EIF1, FXR2, SRFBP1, RPL15, PRPF31, HBS1L, DTWD1, FBXW2, TSEN54, MAN2C1, MED6, OTUD6B, RACK1, RIOK2, MEF2A, METTL5, PTRHD1, GATAD1, DUSP12, MSH2, EIPR1,
ACTR2, INTS5, SNORA78, STX16-NPEPL1, NUDT9, RPS12, PHLDA1, PAFAH2, MYBBP1A, MRPS7, IDH3B, RPP38, EIF2S2, TGOLN2, ASB7, GET4, CENPK, PKM, TDG, FGD6, FASTKD5, GIN1, MKRN2, CLNS1A, ERI1,
TUT1, ATP5ME, KCTD10, LTO1, CCDC57, EXOSC4, CSKMT, SLC25A53, HIRIP3, UBXN1, SUMF1, PPIL3, NAA20, PDCD6, IPO11, SLC25A6, RPLP0, SIRAL1, NUP54, MRPL44, VASP, GTF3C2, ADM, IDE, PI4KA,
CUL2, PON2, SAYSD1, LETMD1, CDK5RAP1, MTERF4, HNRNPA1, HS1BP3, ANTKMT, ZNF350, NDUFA2, MPV17, BMS1P4, DLD, TMEM143, ZNF302, NUDCD2, NOP16, HPD, DNAJB9, VPS26B, VTI1A, MRPS27, ZFP36, NDUFA3,
ARIH1, TOMM20, VPS45, VPS29, CCNC, ATAD2B, MRPL16, PREB, RCCD1, PSMG3, CLU, DYM, ACD, ARNT, TBX3, ZNF271P, POLG, PMPCA, NQO1, CENPP, MIR4707, PCGF1, SLC25A11, RSRC2, DNAJB2,
BIRC5, SMG9, PRMT7, ACTR6, RAB35, TMBIM4, NOL11, MYO19, ARPP19, TRMT1, RPS2, STOML2, RHOT2, CENPS-CORT, DRAP1, VPS50, ENTR1, GPRC5A, TRIM37, HNRNPUL1, ORMDL1, NFKBIB, GNPTG, PRMT2, LMNB1,
GBA1, ZNF569, S100A6, FSCN1, CCT4, DNLZ, NDUFC2, TSLIG3C, NDUFA12, TMEM203, PTGS2, E2F6, EEF1D, MAK16, EPB41L4A-AS1, CIRBP, SNORD25, ANGEL1, ZCWPW1, NUCLEOLIN, POLR2L, RBM48, TRIM52, DNAJC27-AS1, DYNLL1,
CWC27, TMEM101, S100A4, ALS2, GRPEL2, VCF2, RGS5, UNC45A, CCDC121, ZNF391, UBFD1, ANKRD40, ARMC6, LDHB, NFE2L1, TTC19, EIF3A, KLHL11, CEP44, CCDC124, RETSAT, CDK2AP2, DDIT3, RBMX, SAFB,
GPAM, NBR2, PAFAH1B3, LRRC27, WBP1, BRIX1, H4C5, CEBPZ, SNAP29, USP42, NDUFB1, DDX51, SNORD74, RHPN1, EIF5A, VGF, VIRMA, CASKIN2, DNAJC25, STX18-AS1, WDR43, CREBL2, NOLC1, PUS1, RNF149,
YWHAE, DENR, HUS1, HSPA9, MUS81, ASNSD1, TFPT, GGPS1, MLH1, SRI, EHMT1, SENP1, ZNF689, RPS19, BPGM, UPP1, RAD23A, VDAC3, BBS1, POLR2I, MTR, MCEE, WASHC4, CEP120, PLS3,
NFAT5, POMT1, SLC30A5, POLG2, CWC25, PUM3, WIPI2, SLC25A3, VIM, DYNC2I1, RPL18, STXBP4, TRAPPC12, RAB11A, EIF4A1, LRR1, SCO1, TTC5, LINC01530, RAD50, RGL2, ARPC3, CLTB, KIAA0753, DDX21,
HAUS4, ANTXR1, PRMT5, CYB5D2, SNX17, SLC30A6, OSGEP, LSG1, SEMA3A, RAD52, SLC25A45, TRIP4, KCTD13, PSMG3-AS1, CCDC77, STAT3, CASC3, HIBADH, PEX1, MEIS1, DCAF10, SNHG8, OSGEPL1, CKLF-CMTM1, MTHFSD,
DDRGK1, CCDC43, ABCA3, ASB6, MALAT1, ARL4A, MDH1B, PIGB, DCAF6, ZNF830, RNF13, SPSB2, UBQLN1, TIGD5, SCAF8, RPL27, RNU12, PNO1, BCCIP, ZFAND5, ALG8, POP4, NUP35, CENPS, PCIF1,
RPTOR, DCTN5, TCHP, HNRNPA1L2, RPS6, VPS37B, GOLGA4, HEMK2, DNAJC27, HNRNPH2, GAS5, PIGL, ACTB, DPP8, BOLA3-DT, NIPSNAP3A, STK11IP, AAAS, SLC35A5, BDNF-AS, CAV1, HNRNPH3, MAP3K7, MYPOP, APBB3,
ATP6V1H, ZBED5, MAPK1IP1L, MTHFD1, TAOK2, OLMALINC, LINS1, NPLOC4, ZNF335, SART1, ATF1, FRA10AC1, CDK12, API5, SNRPE, BORCS8-MEF2B, EEF1A1, DSTYK, IPPK, ICE2, COASY, JUNB, SETD1A, HEXA, FLCN,
TSN, CATSPERG, NDUFS3, ADCK5, MRPL13, SLC7A11, INO80B-WBP1, FNTA, BSDC1, VEZT, UBC, ALG2, TMEM116, NUF2, PTPN11, PSMA2, MRPS28, NOC4L, NOM1, PEX12, TSEN15, CENPO, ANO6, SELENOI, TRIP12,
SCAMP3, NMNAT1, PRPF18, THAP5, APPBP2, IL4I1, CPNE1, CCDC47, WTAP, PPP1R15B, USP8, G6PC3, RPL37A, RAD9B, NSL1, PLEKHM3, VPS33A, TOP3A, IARS1, ZNF546, CCNT2, CFL1, AJUBA, SPRYD4, MBTPS2,
DUS1L, FOSL1, ADPGK, TXNDC9, ZNF575, SINHCAF, NSMCE3, AARS2, ADAT2, RDM1, SPATA41, SNX16, RSRC1, DHRS13, ARMC1, INTS4, SNRPB, VTRNA2-1, OGFOD2, ARPC4-TTLL3, SLC39A13, DPH3, SYS1-DBNDD2, SLC36A1, WDR4,
ZNF12, MIR3610, SAMHD1, U2AF1L4, RAPGEF6, SEC23IP, PTGES3, H3-3B, CSTF2T, H4C4, RPL3, RAB18, TRIM65, CNPY2, EMC3, EME2, HNRNPK, EIF3K, IST1, ZNF770, COQ3, EMC4, BOD1L1, NEURL2, BLOC1S1,
NOSIP, ZFAND2A, COPS2, CCDC34, SUDS3, PREPL, KDM5C, GLIPR1L2, CCDC137, PABIR1, RPLP1, HAUS5, AMZ2, RANBP6, ARPC4, BPTF, ERAP1, AMN1, NME1, CHMP3, GABPB1, CRBN, DDX42, PEX16, TARS2,
AATF, H2BC4, GTPBP8, ITGB3BP, MYO9A, EFCAB7, DCP1A, TMPO, TLCD1, MRPL10, TOMM70, CDCA5, KIF9, MRPL38, MZT2A, COQ2, SNUPN, PRKAG1, DDX55, SDHAF1, PRECSIT, KLHL18, CDC7, TRUB1, POLR3F,
RPS6KB1, TIA1, TRAPPC6B, FBXO24, NIP7, NR1D1, HADHB, POLR2F, UTP25, CATSPERD, NDUFS1, DNAAF10, RRP15, MRPL24, CBX5, MPHOSPH10, IQCH, RAB5C, TBL3, PCBP1-AS1, CENPA, HNRNPH1, MED11, TBCB, ZNF276,
NCEH1, GPN3, RNF123, MFSD1, FBXO36, SOCS3, TSC1, GAA, KDM8, MIR1538, PSCA, BIRC3, POLA2, RNF187, POLR2A, TIMMDC1, MRPL32, HNRNPD, RPL19, NUDT19, MCRS1, SLTM, SAP30BP, ZMAT2, ACP1,
ZC3HC1, THOC2, EIF1AD, ELMOD3, CRTC1, HSPA5, CDK10, EED, NCOR1, SELENOT, PRMT1, FASN, PAF1, VTRNA1-3, SNRNP27, TMEM41A, FZR1, HSP90B1, PIH1D1, ZNF2, ISY1, TIMELESS, EPN1, MAP1LC3B, PAXBP1,
TBK1, SELENOW, LIN7C, IK, NVL, MED16, PPP1R3C, CSTF1, ZBED11, CDC123, PPP1R13L, SARS2, JOSD2, POLE3, TFPI2, RPS11, MRPL36, SUPT4H1, ZNF398, VTA1, PSMD8, MIR3936, PARD6A, HILPDA, ZSCAN22,
ASPH, CD8A, IMP3, DENND4A, SMG5, WASHC5, MRPL48, ZNF497, AFG3L1P, CSNK1G1, ALKBH5, MIR320A, EHD2, IFT38, PPP5C, TXNRD1, METTL9, ANKRD26, RNF135, PCNA-AS1, PHF23, H2AC21, YEATS4, TAF1B, SYS1,
CYB5D1, RAB5B, SSBP2, TMC7, LNP1, NGRN, RNF216, CPSF1, NF1, KIAA0825, PRKAR1A, WDR31, SPICE1, HGS, C1QBP, ZNF461, BNIP3, KDM1A, METAP1D, ATAD5, CDIPT, TIMM17A, GAN, PEX3, CKLF,
GCN1, PDCL3, AP5Z1, SRSF9, EID3, LMAN2, ATXN2, C2CD5, SLC1A5, NAGPA, CAMKMT, ZSCAN25, RPS20, INO80B, HSPD1, COA5, COX16, AANAT, ZNF180, WDR24, TMEM39A, AMDHD2, NDOR1, HNRNPA2B1, TOLLIP,
ZNF248, MAFG, DHX40, MOB4, ACAD9, TGFB2, SNORD42B, ZFAT, DPY19L4, NDUFAB1, ERCC1, UTP3, LSM7, PRC1, ESF1, MIR4519, PSMD3, TK1, SMCR8, PMF1, CHTOP, COMTD1, RPS29, MRPL3, HEATR1,
CRK, THAP7-AS1, UEVLD, MYC, BIRC6, SMARCD2, NR2C1, NSMCE2, ZNF767P, AAGAB, SNHG15, SPRY4, TNKS2, MBLAC1, XPO1, NPRL3, CDK5RAP3, NELFB, CPSF3, DNAJA1, ZDHHC6, STAM2, TXNDC17, PTCD2, ANAPC1,
COPS4, DYNC2I2, CRIPT, CAB39, XRCC2, SRP54, LRRC49, RPL10A, HAGH, POLR3B, LYSMD1, SRRT

Experiment (factor, cell type, genome): ATF3 A549 HG19
